caudate nucleus development
Canis lupus familiaris, Gene Ontology annotations

The progression of the caudate nucleus over time from its initial formation until its mature state. The caudate nucleus is the C-shaped structures of the striatum containing input neurons involved with control of voluntary movement in the brain.

Identifier: GO:0021757
Parent terms: is a neural nucleus development; part of striatum development
Aspect: biological process
Evidence codes: IEA electronic annotation

Genes annotated directly (1):
- FOXP2 (forkhead box P2): involved in, IEA
